# BasR iModulon

Organism: Escherichia coli K-12 MG1655
Source: iModulonDB, dataset precise1k
Method: independent component analysis of an RNA expression compendium
Expression variance explained: 0.13%

Member genes:
- dmlA (b1800): D-malate/3-isopropylmalate dehydrogenase (decarboxylating) [Energy production and conversion]
- yodB (b1974): putative cytochrome [Energy production and conversion]
- ugd (b2028): UDP-glucose 6-dehydrogenase [Cell wall/membrane/envelope biogenesis]
- ais (b2252): putative lipopolysaccharide core heptose(II)-phosphate phosphatase [Cell wall/membrane/envelope biogenesis]
- arnB (b2253): UDP-4-amino-4-deoxy-L-arabinose aminotransferase [Cell wall/membrane/envelope biogenesis]
- arnC (b2254): undecaprenyl-phosphate 4-deoxy-4-formamido-L-arabinose transferase [Lipid transport and metabolism]
- arnA (b2255): fused UDP-4-amino-4-deoxy-L-arabinose formyltransferase/UDP-glucuronate dehydrogenase [Lipid transport and metabolism]
- arnD (b2256): putative 4-deoxy-4-formamido-L-arabinose-phosphoundecaprenol deformylase ArnD [Carbohydrate transport and metabolism]
- arnT (b2257): lipid IVA 4-amino-4-deoxy-L-arabinosyltransferase [Lipid transport and metabolism]
- yrbL (b3207): protein kinase-like domain-containing protein YrbL [Transcription]
- waaH (b3615): UDP-glucuronate:LPS(HepIII) glycosyltransferase [Function unknown]
- basS (b4112): sensory histidine kinase BasS [Signal transduction mechanisms]
- basR (b4113): DNA-binding transcriptional dual regulator BasR [Transcription]
- eptA (b4114): phosphoethanolamine transferase EptA [Function unknown]
- arnE (b4544): undecaprenyl-phosphate-alpha-L-Ara4N flippase - ArnE subunit [Inorganic ion transport and metabolism]

Regulator: BasR
Function: Lipid A modification and polymixin resistance in the presence of excess iron
Category: Uncharacterized
Overlap with the known regulon: precision 60%, recall 41%
